# PLC/PRF/5

Organism: Homo sapiens
Source: Enrichr library DepMap CRISPR GeneDependency CellLines 2023
Set type: genes whose CRISPR knockout reduces the fitness of a cancer cell line
Resource: https://depmap.org/

Genes (399):
AARS2, ACOX1, ACSL3, ADAT3, ADH5, AIFM1, ALG5, ANKRD17, ANKRD39, ANTXRL, AP3M2, APC, AQP7, ARHGAP29, ARHGEF7, ARMC5, ARPP19, ATP5ME, ATP5MG, ATP5PF, ATP5PO, ATXN10, BAG6, BAMBI, BET1,
BOLA3, BRAP, BRAT1, BRD7, BRI3, C16orf86, C18ORF21, C1QBP, C1QTNF4, CA5A, CACNB3, CAMLG, CAND1, CARM1, CASC3, CCDC12, CCDC87, CDC42BPG, CDC42SE1, CDK13, CDS2, CEP131, CEP85, CHCHD3, CHKA,
CIAO2A, CIART, CLEC18B, CLK2, CNN2, CNOT11, COA3, COA5, COA6, COA7, COASY, COG4, COG5, COQ2, COQ5, COX10, COX4I1, COX5B, COX6C, COXFA4, CPAMD8, CRYGD, CS, CTAGE9, CYC1,
CYP4F11, DDN, DDX28, DHRS7B, DHX30, DMAC1, DMRTA2, DNAJA1, DOLK, DPH1, DROSHA, DUSP1, E2F3, EARS2, EGFR, EHMT2, EIF3L, EIF5AL1, EIF5B, ELMOD3, EMC4, ENO1, ENSA, EP300, EPOP,
ERAL1, ERBB2, ESRP2, ESRRA, FADD, FAF2, FAHD2A, FAM50A, FBXO11, FBXW7, FERMT2, FIS1, FKBP8, FOXK1, FOXO3, GET1, GET4, GFM1, GOLGA6L6, GPI, GRSF1, GTPBP10, H2AC7, H2AC8, HADHA,
HAPSTR1, HARS2, HIGD2A, HJV, HMGN1, HNF1A, HNF1B, HNRNPA1, HOXC10, HSD17B10, HUS1, ICE2, IMMT, IMPDH2, INHBE, INTS10, INTS14, INTS15, ISCA1, ITGAV, ITGB5, KATNB1, KCNA10, KCNJ9, KCTD10,
KDM5C, KDM6A, KDM8, KLF5, KLF7, KMT2D, KRAS, LARS2, LENG1, LGALS9, LIG3, LLPH, LMNA, LSM12, MAEA, MARCHF6, MCCD1, MCMBP, MED19, METTL17, MGA, MOG, MPPE1, MRM2, MRM3,
MRPL12, MRPL13, MRPL15, MRPL16, MRPL17, MRPL18, MRPL19, MRPL2, MRPL23, MRPL24, MRPL28, MRPL3, MRPL46, MRPL47, MRPL50, MRPL51, MRPL58, MRPL9, MRPS15, MRPS18B, MRPS18C, MRPS2, MRPS25, MRPS26, MRPS27,
MRPS31, MRPS35, MRPS6, MRPS9, MT2A, MTFMT, MXRA7, MYG1, MZT2A, NCOA4, NCOA5, NCOA6, NDUFA1, NDUFA10, NDUFA2, NDUFA6, NDUFA8, NDUFAF3, NDUFB11, NDUFB2, NDUFB4, NDUFB5, NDUFB6, NDUFB8, NDUFC1,
NDUFS2, NDUFS3, NDUFS7, NDUFV2, NFE2L3, NFKBIE, NIPBL, NME2, NRDC, NSUN4, NUTM2A, ONECUT1, OR10H5, OR6C6, OR7C2, OR7G1, OST4, OTUD5, PAK2, PALB2, PARL, PARS2, PC, PCNX3, PDCD5,
PDLIM7, PDSS1, PEX6, PI4KB, PIGO, PIN4, PITPNB, PMM2, PNISR, POLG, POLR2M, POM121, POMK, POU5F1, PPIAL4G, PPIH, PRDM10, PRORP, PRUNE1, PSMB11, PTBP1, PTCD1, PTDSS1, PTGER3, PTP4A1,
PYURF, QRSL1, RAB13, RABL2A, RAD54L2, RANBP1, RARS2, RASA4, RASGRP2, RBM10, RBM12, RBM23, RCC1L, RCOR1, RCOR2, RELA, REM1, REV3L, RIF1, RNF11, RNF181, RNF31, RNF40, RPE65, RPUSD3,
RSPH9, RTRAF, SCG5, SCYL1, SHC1, SLAMF9, SLC16A1, SLC1A6, SLC25A28, SLC25A38, SLC25A5, SLC25A51, SLC2A11, SLC31A1, SLC33A1, SLC39A10, SMARCA2, SMG8, SOWAHC, SP2, SPAG5, SPATA31A7, SPECC1L, SPNS1, SRRM2,
SSBP1, SSBP3, STARD7, SUZ12, SYNCRIP, SYT11, TACC1, TADA2A, TADA3, TAF5L, TAFAZZIN, TBC1D10C, TBC1D28, TEFM, TFPT, THOC6, THRAP3, TMEM167A, TMEM41B, TMSB10, TOMM70, TOR2A, TOX4, TRAF2, TRIP13,
TRIT1, TRMT6, TRUB2, TSEN34, TSFM, TUFM, TWF1, TYRO3, UBE2S, UBR5, UNC50, UQCC3, UQCR10, UQCRB, USE1, USP18, UTP14A, UXS1, VOPP1, VPS16, VPS26A, VPS37C, VPS4A, WAC, WARS2,
WBP4, WDR73, WFIKKN2, XRCC2, YAP1, YPEL1, YPEL3, ZC3H13, ZC3H4, ZFR, ZFX, ZNF100, ZNF143, ZNF217, ZNF468, ZNF622, ZNF638, ZNF658, ZNF687, ZNF730, ZNF91, ZNF98, ZNHIT1, ZRANB2
